Organism: Xenopus laevis
Source: Gene Ontology annotations
Aspect: cellular component
Evidence codes: IDA direct assay; IEA electronic annotation

Genes annotated directly (2):
- atp1a1.L (ATPase Na+/K+ transporting subunit alpha 1 L homeolog): part of, IDA PMID:19542013
- atp1b1.S (ATPase Na+/K+ transporting subunit beta 1 S homeolog): part of, IDA PMID:19542013; IEA

Genes annotated directly: part of, IEA (8):
atp1b2.S, atp1b3.L, atp4b.L, atp1b1.L, atp1b3.S, atp1b2.L, atp4b.S, atp1b4.L

GO term: sodium:potassium-exchanging ATPase complex
Sodium:potassium-exchanging ATPases are tetrameric proteins, consisting of two large alpha subunits and two smaller beta subunits. The alpha subunits bear the active site and penetrate the membrane, while the beta subunits carry oligosaccharide groups and face the cell exterior.
Identifier: GO:0005890
Synonyms: sodium/potassium-exchanging ATPase complex
Parent terms: is a cation-transporting ATPase complex; is a plasma membrane protein complex
